GO term: interleukin-16 receptor activity
Species: Canis lupus familiaris
Database: Gene Ontology annotations
Description: Combining with interleukin-16 and transmitting the signal from one side of the membrane to the other to initiate a change in cell activity.
Identifier: GO:0042012
Synonyms: IL-16 receptor activity; IL-16R
Parent terms: is a cytokine receptor activity
Aspect: molecular function
Evidence codes: IEA electronic annotation

Genes annotated directly (1):
- CD4 (CD4 molecule): enables, IEA
